Organism: Homo sapiens
Source: DSigDB
Evidence: kinase inhibitor profiling, GSK panel

Targets (2):
- IKBKE (inhibitor of nuclear factor kappa B kinase subunit epsilon): 11.78% of control activity at 1uM
- YES1 (YES proto-oncogene 1, Src family tyrosine kinase): 14.81% of control activity at 1uM

Compound: GW827396X
